Organism: Danio rerio
Source: Gene Ontology annotations
Aspect: cellular component
Evidence codes: IBA biological aspect of ancestor; IDA direct assay; ISS sequence or structural similarity

Genes annotated directly (4):
- tdgf1 (teratocarcinoma-derived growth factor 1): located in, IDA PMID:9458048
- scube2 (signal peptide, CUB domain, EGF-like 2): located in, ISS PMID:15660164
- cd40lg (CD40 ligand): located in, IDA PMID:19494299
- efna5b (ephrin A5b): is active in, IBA | located in, ISS

Genes annotated directly: is active in, IBA (86):
ackr3a, ackr4a, ackr4b, ada, adgra3, asgr1a, asgrl1, atp6ap2, ccr12a, ccr12b.2, ccr2, ccr6a, ccr6b, ccr9a, ccr9b, cd2, cd209, cd248a, cd248b, cd276, cd58, cd79a, cd79b, cfap77, cxcr2,
cxcr3.1, cxcr3.2, cxcr3.3, dcsignlg, efna5a, gfra2a, gfra2b, gfra4b, gfral, hhla2a.1, hhla2b.1, hhla2b.2, igldcp, il21r.1, il2rb, il2rgb, il7r, illr2, illr3, lifra, mhc1lba, mhc1lda, mhc1lga, mhc1lja, mhc1lla,
odam, prlra, prlrb, rxfp3.2a, rxfp3.3a1, rxfp3.3a2, rxfp3.3a3, sele, sema7a, si:cabz01036022.1, si:cabz01074946.1, si:cabz01093077.1, si:ch1073-220m6.1, si:ch211-132g1.4, si:ch211-207g17.3, si:ch211-214p13.9, si:ch73-343l4.8, si:dkey-11f4.16, si:dkey-11f4.20, si:dkey-15j16.3, si:dkey-192g7.3, si:dkey-1h24.6, si:dkey-224b4.5, si:dkey-23a13.2, si:dkey-52p2.5,
si:dkey-9i23.4, si:dkey-9i23.5, si:dkeyp-77h1.4, si:zfos-741a10.3, tnfrsf11a, vcana, vtcn1, xcr1a.1, xcr1b.3, zgc:153759, zgc:154125

Further genes annotated to more specific terms (1):
lct

GO term: external side of plasma membrane
The leaflet of the plasma membrane that faces the extracellular side of the cell, including any protein embedded in, attached to, or peripherally associated with it.
Identifier: GO:0009897
Synonyms: external leaflet of plasma membrane; outer surface of cytoplasmic membrane
Parent terms: is a side of membrane; part of plasma membrane; part of cell surface
Child terms with annotated genes: external side of apical plasma membrane (1)
